Set: ITGA2B
Species: Homo sapiens
Database: Harmonizome dataset Pathway Commons Protein-Protein Interactions
Description: integrin, alpha 2b (platelet glycoprotein IIb of IIb/IIIa complex, antigen CD41). ITGA2B encodes integrin alpha chain 2b. Integrins are heterodimeric integral membrane proteins composed of an alpha chain and a beta chain. Alpha chain 2b undergoes post-translational cleavage to yield disulfide-linked light and heavy chains that join with beta 3 to form a fibronectin receptor expressed in platelets that plays a crucial role in coagulation. Mutations that interfere with this role result in thrombasthenia. In addition to adhesion, integrins are known to participate in cell-surface mediated signalling. [provided by RefSeq, Jul 2008] (NCBI Entrez Gene Database, 3674)
Link: http://www.ncbi.nlm.nih.gov/gene/3674
Set type: interacting protein
Association: protein-protein associations from low-throughput or high-throughput protein-protein interaction data
Measurement: association by data aggregation

Genes (29):
AKT1, ARF6, AUP1, CALR, CAMK2A, CD36, CD47, CIB1, CLNS1A, COL1A2, COL2A1, CTSG, F11R, F2, FBXO6, FGA, FYN, GRB2, ITGB3, PDPK1, PRKACA, PTK2, PTPN1, RNF181, SYK,
TGM2, TLN1, VWF, WAS
